Set: Neurogenic Urinary Bladder
Species: Homo sapiens
Database: Harmonizome dataset DisGeNET Gene-Disease Associations
Link: https://www.disgenet.org/browser/0/1/0/C0750955
Set type: disease
Association: gene-disease associations curated from genetic association studies
Measurement: genetic association by data aggregation from genome-wide association and other genetic association studies

Genes (42):
- ADRB3 (adrenoceptor beta 3)
- CD38 (CD38 molecule)
- COG5 (component of oligomeric golgi complex 5)
- WFS1 (wolframin ER transmembrane glycoprotein)
- BDNF (brain derived neurotrophic factor)
- ELOVL1 (ELOVL fatty acid elongase 1)
- NGF (nerve growth factor)
- BCL2L10 (BCL2 like 10)
- EHMT1 (euchromatic histone lysine methyltransferase 1)
- LEP (leptin)
- WDHD1 (WD repeat and HMG-box DNA binding protein 1)
- SNCA (synuclein alpha)
- EBF3 (EBF transcription factor 3)
- MNX1 (motor neuron and pancreas homeobox 1)
- FARS2 (phenylalanyl-tRNA synthetase 2, mitochondrial)
- VANGL1 (VANGL planar cell polarity protein 1)
- COG7 (component of oligomeric golgi complex 7)
- ATP13A2 (ATPase cation transporting 13A2)
- CHRM2 (cholinergic receptor muscarinic 2)
- EEF1A2 (eukaryotic translation elongation factor 1 alpha 2)
- NTF3 (neurotrophin 3)
- GJA1 (gap junction protein alpha 1)
- ZNF35 (zinc finger protein 35)
- ATXN3 (ataxin 3)
- HIF1A (hypoxia inducible factor 1 subunit alpha)
- GBE1 (1,4-alpha-glucan branching enzyme 1)
- MTFMT (mitochondrial methionyl-tRNA formyltransferase)
- TBCD (tubulin folding cofactor D)
- ACER3 (alkaline ceramidase 3)
- AMBP (alpha-1-microglobulin/bikunin precursor)
- FBXO7 (F-box protein 7)
- PEX3 (peroxisomal biogenesis factor 3)
- ERBB3 (erb-b2 receptor tyrosine kinase 3)
- COL6A1 (collagen type VI alpha 1 chain)
- VPS11 (VPS11 core subunit of CORVET and HOPS complexes)
- TWIST1 (twist family bHLH transcription factor 1)
- FA2H (fatty acid 2-hydroxylase)
- ALG1 (ALG1 chitobiosyldiphosphodolichol beta-mannosyltransferase)
- CISD2 (CDGSH iron sulfur domain 2)
- TGFB1 (transforming growth factor beta 1)
- ARNT2 (aryl hydrocarbon receptor nuclear translocator 2)
- C9orf72 (C9orf72-SMCR8 complex subunit)
